Kinase: STK38L (serine/threonine kinase 38 like)
Organism: Homo sapiens
Source: KEA3, prePPI library
Content: binding partners predicted by PrePPI

Interacting proteins (453):
AAK1, ABI1, ABL1, ABL2, ACTR2, ACTR3, ACVR1, AGO2, AKT1, AKT3, ANKRD17, APC, ARF6, ARRB1, ARRB2, ATM, ATP1B1, ATP6V1B1, ATP6V1B2, AURKA, B2M, BMP2K, BMPR1A, BMPR1B, BMPR2,
BMX, BRAF, BRCA1, BTRC, CAB39, CAB39L, CAD, CALU, CAMK1, CAMK1D, CAMK2A, CAMK2D, CAMK2G, CAMK4, CAMKK1, CAMKK2, CASK, CCNA2, CCNB1, CCND1, CCND2, CCND3, CCNE1, CCNF, CCNG1,
CCNG2, CCNK, CCNT1, CCNT2, CCNY, CCNYL1, CDC34, CDC37, CDC42, CDC42BPA, CDC42BPB, CDC42BPG, CDK1, CDK10, CDK11A, CDK11B, CDK13, CDK14, CDK17, CDK2, CDK3, CDK4, CDK5, CDK5R1, CDK6,
CDK7, CDK8, CDK9, CDKL2, CHEK1, CHEK2, CHUK, CILK1, CIT, CLK1, CLK2, CLK4, COPB1, CORO1C, CREB1, CRK, CRKL, CSK, CSNK1A1, CSNK1D, CSNK1E, CSNK1G2, CSNK1G3, CSNK2A1, CSNK2A2,
CSNK2A3, CTNNB1, CTR9, CUL1, CUL3, DAPK1, DAPK2, DAPK3, DDR2, DNAJA1, DNAJA2, DNAJB1, DNAJB4, DYNC1H1, DYRK1A, DYRK2, EFCAB7, EGFR, EIF2AK2, EIF2S1, EIF4A3, EIF4E, ELAVL1, EP300, EPHA2,
EPHA3, EPHB2, ERBB2, EZR, FBXO6, FEM1C, FER, FGFR3, FKBP1A, FRS2, FYN, GLS, GNA13, GNAQ, GNB1, GNB2, GNB4, GRB2, GRK1, GRK2, GRK4, GRK5, GRK6, GSK3B, GTF2B,
H3C1, HCK, HDAC2, HIPK3, HNRNPA2B1, HRAS, HSP90AA1, HSP90AB1, HSPA4, HSPA4L, HSPA5, HSPA8, IGF1R, IKBKB, ILK, IRAK1, IRAK3, IRAK4, ITK, JAK1, JAK2, JAK3, JARID2, KALRN, KIDINS220,
KIT, KRAS, KRCC1, KRT31, KSR2, LATS1, LATS2, LIMK1, LIMK2, LUZP4, LYN, MADD, MAGOH, MAP2K1, MAP2K2, MAP2K3, MAP2K4, MAP2K5, MAP2K6, MAP2K7, MAP3K1, MAP3K10, MAP3K11, MAP3K2, MAP3K20,
MAP3K21, MAP3K3, MAP3K4, MAP3K5, MAP3K7, MAP3K8, MAP4K1, MAP4K2, MAP4K3, MAP4K4, MAP4K5, MAPK1, MAPK11, MAPK12, MAPK13, MAPK14, MAPK3, MAPK6, MAPK8, MAPK9, MAPKAP1, MAPKAPK2, MAPKAPK3, MAPKAPK5, MAPRE1,
MARK1, MARK2, MARK3, MAST1, MAST3, MAST4, MASTL, MATK, MIB1, MKNK2, MOB1A, MOB1B, MOB2, MSN, MYLK, NCK1, NCK2, NEK2, NEK3, NEK4, NEK6, NEK7, NEK8, NEK9, NFKBIA,
NLK, NOTCH2, NRBP1, NUAK1, NUAK2, OXSR1, PABPC1, PABPC3, PAFAH1B1, PAK1, PAK2, PAK3, PAK4, PAK6, PAN2, PAN3, PBK, PDGFRA, PDGFRB, PDPK1, PHKG1, PHKG2, PIAS1, PIK3CA, PIK3R1,
PIK3R4, PKIA, PKMYT1, PKN1, PKN2, PKN3, PLK1, PLK2, PLK3, PLK4, PLS3, POLR2B, PPARGC1A, PPFIA1, PPFIA2, PPFIA3, PPFIA4, PPM1A, PPP1R12A, PRKAA1, PRKAA2, PRKAB1, PRKACA, PRKACB, PRKACG,
PRKAG1, PRKAR1A, PRKAR1B, PRKAR2A, PRKAR2B, PRKCA, PRKCB, PRKCD, PRKCE, PRKCG, PRKCH, PRKCI, PRKCQ, PRKCZ, PRKD1, PRKD3, PRKG1, PRKX, PRMT5, PRP4K, PRSS1, PSMC5, PSMD1, PSMD10, PTK2,
PTK2B, PTK7, PTPN11, RAB11A, RAB18, RAB23, RAB31, RAB4A, RAB5A, RAB6A, RAB6B, RAB6C, RAB9B, RABL3, RAC1, RAD23B, RAF1, RALA, RAN, RAP1A, RASA1, RB1, RBBP4, RET, RHOA,
RHOB, RHOC, RHOQ, RIOK2, RIPK1, RIPK2, RNASEL, ROCK1, ROCK2, ROR1, RPL27A, RPS6KA1, RPS6KA2, RPS6KA3, RPS6KA4, RPS6KA5, RPS6KA6, RPS6KB1, RPS6KB2, RPS6KC1, RPS8, RRAGC, RRAS, RUVBL2, RYK,
SCYL2, SGK1, SGK2, SGK3, SGTB, SHC1, SIK1, SIK2, SIK3, SIN3A, SLK, SMAD2, SMAD3, SMURF1, SNRK, SPTAN1, SQSTM1, SRC, SRPK1, SRPK2, STAT1, STAT3, STK11, STK17A, STK17B,
STK24, STK25, STK26, STK3, STK38, STK38L, STK4, SUB1, SUMO1, SYK, TAB2, TAOK1, TAOK3, TARS1, TBCK, TBK1, TBL1XR1, TEC, TESK1, TGFBR1, TGFBR2, TLK1, TLK2, TNIK, TNK2,
TOP2A, TOP2B, TOR1AIP1, TRAF6, TRIB3, TRIM28, TTBK2, UBB, UBC, UHMK1, ULK1, ULK2, USP7, VCP, VPS35, VRK2, WDR1, WDR48, WEE1, YES1, YWHAB, YWHAE, YWHAG, YWHAH, YWHAQ,
YWHAZ, ZDHHC13, ZDHHC17
